Set: DNA synthesome complex (17 subunits)
Species: Homo sapiens
Database: Harmonizome dataset CORUM Protein Complexes
Link: http://mips.helmholtz-muenchen.de/genre/proj/corum/complexdetails.html?id=1099
Set type: protein complex
Association: protein-protein complex associations from curated complexes
Measurement: association by literature curation

Genes (16):
- POLA2 (DNA polymerase alpha 2, accessory subunit)
- PRIM1 (DNA primase subunit 1)
- RFC1 (replication factor C subunit 1)
- PCNA (proliferating cell nuclear antigen)
- PRIM2 (DNA primase subunit 2)
- POLD4 (DNA polymerase delta 4, accessory subunit)
- POLA1 (DNA polymerase alpha 1, catalytic subunit)
- POLD2 (DNA polymerase delta 2, accessory subunit)
- TOP1 (DNA topoisomerase I)
- POLE4 (DNA polymerase epsilon 4, accessory subunit)
- POLD3 (DNA polymerase delta 3, accessory subunit)
- POLE (DNA polymerase epsilon, catalytic subunit)
- POLD1 (DNA polymerase delta 1, catalytic subunit)
- POLE2 (DNA polymerase epsilon 2, accessory subunit)
- RPA1 (replication protein A1)
- POLE3 (DNA polymerase epsilon 3, accessory subunit)
